oral squamous cell carcinoma
Mus musculus, Rat Genome Database disease ontology annotations

An oral cavity cancer that has material basis in squamous cells.

Identifier: DOID:0050866
Synonyms: mouth squamous cell carcinoma; OSCC
Parent terms: is a oral cavity cancer; is a Aerodigestive Tract Squamous Cell Carcinoma
Evidence codes: IEP expression pattern; IMP mutant phenotype; ISO sequence orthology

Genes annotated directly (101):
- Met (met proto-oncogene, receptor tyrosine kinase): ISO PMID:20662906
- Rad21 (RAD21 cohesin complex component): exacerbates, ISO PMID:16416296
- Erbb4 (erb-b2 receptor tyrosine kinase 4): disease progression, ISO PMID:14595263
- Ddr1 (discoidin domain receptor family, member 1): ISO PMID:31253192
- Ptgis (prostaglandin I2 (prostacyclin) synthase): ISO PMID:30532780
- Barhl2 (BarH like homeobox 2): ISO PMID:27542258
- Ccr2 (C-C motif chemokine receptor 2): susceptibility, ISO PMID:21883707
- Chaf1b (chromatin assembly factor 1, subunit B): disease progression, ISO PMID:22882088
- Il2 (interleukin 2): ISO PMID:10389944
- Dnmt3b (DNA methyltransferase 3B): ISO PMID:24625449 | disease progression, ISO PMID:24625449
- Mir187 (microRNA 187): ISO PMID:27542258
- Tnf (tumor necrosis factor): disease progression, ISO PMID:33411841
- H2ax (H2A.X variant histone): disease progression, ISO PMID:29928356
- Btk (Bruton agammaglobulinemia tyrosine kinase): treatment, ISO PMID:33640903
- Vegfa (vascular endothelial growth factor A): ISO PMID:26044849
- Cbx2 (chromobox 2): disease progression, ISO PMID:24885002
- Rela (Rela proto-oncogene, NFKB subunit): ISO PMID:34111459
- Daxx (Fas death domain-associated protein): ameliorates, ISO PMID:26205068
- Naip2 (NLR family, apoptosis inhibitory protein 2): ISO PMID:20967871
- Notch1 (notch 1): IEP PMID:30624777
- Plau (plasminogen activator, urokinase): severity, ISO PMID:15878520
- Kmt2d (lysine (K)-specific methyltransferase 2D): severity, ISO PMID:31660637
- Cdc73 (cell division cycle 73, Paf1/RNA polymerase II complex component): ISO PMID:24257751
- Ezh2 (enhancer of zeste 2 polycomb repressive complex 2 subunit): ISO PMID:21697275; ISO PMID:24122997 | susceptibility, ISO PMID:26807327
- Wnt11 (WNT family member 11): susceptibility, ISO PMID:21393552
- Aldh1a1 (aldehyde dehydrogenase family 1, subfamily A1): ISO PMID:30981761
- Fgfr3 (fibroblast growth factor receptor 3): ISO PMID:30563911
- Gstp1 (glutathione S-transferase, pi 1): ISO PMID:16982972
- Dock6 (dedicator of cytokinesis 6): disease progression, ISO PMID:34742001
- Slc7a5 (solute carrier family 7 (cationic amino acid transporter, y+ system), member 5): severity, ISO PMID:23801167
- Serpine1 (serine (or cysteine) peptidase inhibitor, clade E, member 1): disease progression, ISO PMID:24999729 | severity, ISO PMID:15878520
- Agap2 (ArfGAP with GTPase domain, ankyrin repeat and PH domain 2): disease progression, ISO PMID:26464646
- Fat1 (FAT atypical cadherin 1): IEP PMID:30624777 | onset, ISO PMID:28435450
- Plcg1 (phospholipase C, gamma 1): ameliorates, ISO PMID:25085076 | disease progression, ISO PMID:26464646
- Jun (Jun proto-oncogene, AP-1 transcription factor subunit): ISO PMID:34111459
- Mir221 (microRNA 221): exacerbates, ISO PMID:21226887
- Angpt2 (angiopoietin 2): ISO PMID:26044849
- Atp6v1c1 (ATPase, H+ transporting, lysosomal V1 subunit C1): ISO PMID:26984774
- Axin2 (axin 2): ameliorates, ISO PMID:33046030 | disease progression, ISO PMID:33046030 | susceptibility, ISO PMID:21393552
- Gstm1 (glutathione S-transferase, mu 1): ISO PMID:14662415 | severity, ISO PMID:22213390
- Il6 (interleukin 6): disease progression, ISO PMID:24625449
- Prdx2 (peroxiredoxin 2): ISO PMID:29199150
- Mcph1 (microcephaly, primary autosomal recessive 1): ISO PMID:23472065
- Ccl2 (C-C motif chemokine ligand 2): disease progression, ISO PMID:33411841 | susceptibility, ISO PMID:21883707
- Junb (jun B proto-oncogene, AP-1 transcription factor subunit): ISO PMID:28155253
- Pten (phosphatase and tensin homolog): disease progression, ISO PMID:33109573
- Gapdh (glyceraldehyde-3-phosphate dehydrogenase): ISO PMID:27375172
- Ttr (transthyretin): ISO PMID:23784731
- Erbb2 (erb-b2 receptor tyrosine kinase 2): ISO PMID:11673832
- Ctnnd1 (catenin delta 1): disease progression, ISO PMID:26464646
- Mir31 (microRNA 31): treatment, ISO PMID:20233326
- Clptm1l (CLPTM1-like): susceptibility, ISO PMID:28025427
- Birc2 (baculoviral IAP repeat-containing 2): ISO PMID:20967871
- Bhlhe41 (basic helix-loop-helix family, member e41): treatment, ISO PMID:27602964
- Ca12 (carbonic anhydrase 12): disease progression, ISO PMID:22172588
- Sox2 (SRY (sex determining region Y)-box 2): ISO PMID:30981761
- Cdh1 (cadherin 1): disease progression, ISO PMID:26464646
- Gpx1 (glutathione peroxidase 1): exacerbates, ISO PMID:28653098
- Mir20a (microRNA 20a): ISO PMID:26781875
- Tert (telomerase reverse transcriptase): susceptibility, ISO PMID:28025427
- Angpt1 (angiopoietin 1): ISO PMID:26044849
- Cers1 (ceramide synthase 1): exacerbates, IMP PMID:33753723
- Gpx4 (glutathione peroxidase 4): disease progression, ISO PMID:28653098
- Bst2 (bone marrow stromal cell antigen 2): disease progression, ISO PMID:24706327
- Gsk3b (glycogen synthase kinase 3 beta): susceptibility, ISO PMID:21393552
- Cyp1a1 (cytochrome P450, family 1, subfamily a, polypeptide 1): ISO PMID:22660220
- Cdkn1a (cyclin dependent kinase inhibitor 1A): ISO PMID:10873097 | disease progression, ISO PMID:15817070 | susceptibility, ISO PMID:10873097
- Trp53 (transformation related protein 53): IEP PMID:34111459; ISO PMID:27283772
- Mir155 (microRNA 155): ISO PMID:28413645; ISO PMID:29909906 | disease progression, ISO PMID:30194167
- Arpc1b (actin related protein 2/3 complex, subunit 1B): severity, ISO PMID:26138391
- Bcl2l1 (BCL2-like 1): ISO PMID:34111459
- Axin1 (axin 1): ISO PMID:21393552 | disease progression, ISO PMID:17143481
- Il13ra2 (interleukin 13 receptor, alpha 2): ISO PMID:19065664
- Atm (ataxia telangiectasia mutated): disease progression, ISO PMID:18288488; ISO PMID:29928356
- Cyp24a1 (cytochrome P450, family 24, subfamily a, polypeptide 1): susceptibility, ISO PMID:22612324
- Hp (haptoglobin): ISO PMID:29199150
- Egfr (epidermal growth factor receptor): ISO PMID:11673832
- Mir222 (microRNA 222): disease progression, ISO PMID:31841247 | exacerbates, ISO PMID:21226887
- Brinp2 (bone morphogenic protein/retinoic acid inducible neural-specific 2): ISO PMID:21334929
- Abl1 (Abl proto-oncogene 1, non-receptor tyrosine kinase): severity, ISO PMID:16676365
- Birc3 (baculoviral IAP repeat-containing 3): ISO PMID:20967871; ISO PMID:29286141 | ameliorates, ISO PMID:21952624 | disease progression, ISO PMID:23852810
- Tet2 (tet methylcytosine dioxygenase 2): ISO PMID:24122999
- Il10 (interleukin 10): susceptibility, ISO PMID:28157558
- Azgp1 (alpha-2-glycoprotein 1, zinc): ISO PMID:29199150; ISO PMID:33564003
- Camk2n1 (calcium/calmodulin-dependent protein kinase II inhibitor 1): ISO PMID:30205384
- Birc5 (baculoviral IAP repeat-containing 5): ISO PMID:20967871
- Mthfr (methylenetetrahydrofolate reductase): susceptibility, ISO PMID:16365753
- Calr (calreticulin): ISO PMID:23375593 | exacerbates, ISO PMID:28599487
- Skp2 (S-phase kinase-associated protein 2): ISO PMID:24743017
- Ada (adenosine deaminase): disease progression, ISO PMID:27221867
- Il1b (interleukin 1 beta): disease progression, ISO PMID:33411841
- Hes1 (hes family bHLH transcription factor 1): IEP PMID:30624777
- Pecam1 (platelet/endothelial cell adhesion molecule 1): ISO PMID:26044849
- Flt3 (FMS-like tyrosine kinase 3): ISO PMID:32048621
- Fosl2 (fos-like antigen 2): ISO PMID:34111459
- Arid2 (AT-rich interaction domain 2): disease progression, ISO PMID:31918270
- Fgfr4 (fibroblast growth factor receptor 4): severity, ISO PMID:20127014
- Ddr2 (discoidin domain receptor family, member 2): severity, ISO PMID:29945346
- Cyp2e1 (cytochrome P450, family 2, subfamily e, polypeptide 1): ISO PMID:22954124
- Ptpn13 (protein tyrosine phosphatase, non-receptor type 13): treatment, ISO PMID:21176871
- Efnb2 (ephrin B2): ISO PMID:26044849

Shown not to apply (1):
- Cdkn1a : no association, ISO PMID:18251939
